Organism: Mus musculus
Source: Enrichr library MGI Mammalian Phenotype 2017
Set type: genes associated with a phenotype

Genes (1674):
A2m, Abcd1, Abcg2, Abl1, Ablim1, Abr, Acaa1a, Acan, Ackr4, Aco1, Acot6, Acox2, Acp6, Acsf2, Acsl4, Acsm3, Actb, Actc1, Acvr1b, Acvr1c, Acvrl1, Adam10, Adam17, Adam21, Adam33,
Adam8, Adam9, Adamts13, Adamts2, Adamts4, Adamts5, Adamts9, Adarb1, Adcy3, Adcy4, Adcyap1r1, Add3, Adgra2, Adgra3, Adgre5, Adgrl4, Adipor1, Adora1, Adra2a, Ager, Agpat4, Agrn, Agrp, Ahnak, Aicda,
Aire, Akap12, Akap7, Akap8, Akirin1, Akt1, Alb, Aldh1a1, Aldh1a2, Aldh1a3, Aldh3a1, Aldh7a1, Aldoc, Alkbh8, Alpi, Alx4, Anapc2, Angptl1, Ankrd1, Ankrd17, Anks1, Anp32e, Anxa5, Apaf1, Apbb1,
Apbb2, Apc, Apcs, Apex1, Aph1a, Aph1b, Aph1c, Aplp2, Apobec1, Apobec2, APOBEC3B, App, Ar, Arg1, Arhgap12, Arhgdig, Arhgef11, Arhgef25, Arhgef28, Arl6ip5, Arnt, Arx, Ascl1, Ascl2, Ascl3,
Asl, Aspa, Ass1, Atat1, Atf1, Atf2, Atf7, Atg5, Atn1, Atoh1, Atoh7, Atp11c, Atp1a2, Atp1b1, Atp8a1, Avp, Avpr1a, Axin1, Axin2, Axl, B3galnt1, B3galt5, B4galt6, Bace1, Bach1,
Bag4, Bak1, Bambi, Bard1, Bcam, Bcl2l10, Bcl2l11, Bcl6, Bdkrb1, Bdkrb2, Bdnf, Bik, Birc5, Birc6, Blk, Bmf, Bmi1, Bmp2, Bmp7, Bmpr1b, Bmpr2, Bmx, Boc, Bpifb3, Braf,
Brca1, Brca2, Brsk1, Brsk2, Bsx, Btc, Bub1, C10ORF10, C1qa, C1qtnf1, C1qtnf5, C2ORF40, C3, C9ORF3, Ca14, Cacna1a, Cacna1e, Cacna2d2, Cacng3, Cacng4, Cacng6, Cacng7, Cadm1, Calb1, Calb2,
Calca, Calcr, Caly, Camk4, Carmil1, Casp12, Cbfb, Cblc, Cbln3, Cbln4, Cbx1, Cbx5, Ccdc80, Ccl11, CCL13, Ccn2, Ccn6, Ccnd1, Ccne1, Ccr1l1, Ccr6, Ccr8, Ccrl2, Cd19, Cd2,
Cd247, Cd248, Cd4, Cd44, Cd5, Cd52, Cd79a, Cd79b, Cd83, Cd8a, Cdan1, Cdc25a, Cdc25c, Cdc42, Cdc45, Cdcp1, Cdh15, Cdh5, Cdhr1, Cdk1, Cdk4, Cdk5, Cdk5r2, Cdkal1, Cdkn1c,
Cdr2, Cdt1, Cdx1, Cdx2, Cdx4, Ceacam9, Cebpa, Cebpb, Celf6, Celrr, Cenpb, Cer1, Cfap126, Cfp, Cftr, Chat, Chd1, Chic1, Chm, Chn1, Chpf, Chrd, Chrna2, Chrna7, Chrnb2,
Cidec, Ciita, Cited2, Clcn5, Cldn4, Cldn6, Clec14a, Clip2, Clock, Cnih2, Cnih3, Cnmd, Cnr1, Cobl, Coch, Col1a1, Col1a2, Col2a1, Col4a6, Col5a1, Col5a2, Col7a1, Comp, Cops5, Coq7,
Cort, Cox15, Cpa1, Crabp1, Crb2, Crb3, Creb3l3, Crebbp, Crh, Crhr1, Crim1, Cripto, Crk, Crnde, Csf1r, Csf2rb, Csk, Cspg4, Cst7, Cst9, Gip, Cthrc1, Ctnnb1, Ctps2, Ctsg,
Ctsw, Ctsz, Cul9, Cxcr1, Cxcr3, Cxcr6, CXORF23, Cyld, Cyp11a1, Cyp19a1, Cyp1a1, Cyp26a1, Cyp26c1, Cyp2s1, CYP3A7, Dab1, Dach2, Dag1, Dagla, Dapk3, Daxx, Dazap1, Dazap2, Dbh, Dbx1,
Dck, Dcn, Dcp2, Derl3, Desi2, Diablo, Diaph2, Dicer1, Disp1, Dkc1, Dkk4, Dlc1, Dll1, Dll4, Dlx5, Dmd, Dmpk, Dnah11, Dnajb1, Dnm1, Dnm2, Dnm3, Dnmt1, Dnmt3l, Dntt,
Dot1l, Dpagt1, Dpep1, Dpf2, Dpf3, Dppa5a, Drd1, Drd2, Drd5, Drosha, Dsc3, Dtx1, Dynll1, E2f3, E2f6, E2f7, E2f8, Ebf2, Eda2r, Edil3, Edn1, Ednra, Efemp1, Efemp2, Efna3,
Efnb2, Efnb3, Egf, Egfl6, Egfl7, Egfl8, Egln3, Ehd1, Ehd3, Ehmt1, Eif4g1, Eldr, Emp1, Emx1, En1, Endog, Eng, Enox2, Enpp2, Eomes, Ep300, Epb41l1, Epb41l2, Epb41l3, Epha2,
Epha4, Ephb6, Epn3, Epor, Eppk1, Eps8, Epo, Erbb2, Erbb3, Erbb4, Erg, Ern1, Errfi1, Esr1, Esr2, Esrra, Erf, Etnk2, Ets2, Etv1, Etv2, Etv6, Evc2, Evl, Ext1,
Eya1, Ezh1, Ezh2, F12, F2, F7, Faah, Fam120c, Fam181b, Fam184b, Fap, Fasl, Fas, Fat2, Fblim1, Fbxo15, Fbxo4, Fbxw7, Fcgr2b, Fen1, Fer, Fes, Fezf1, Fgf1, Fgf10,
Fgf21, Fgf3, Fgf4, Fgf6, Fgf8, Fgf9, Fgfr1, Fgfr2, Fgfr3, Fgfrl1, Fgr, Fhl2, Fjx1, Fkbp1a, Fkbp5, Flna, Flrt1, Flt1, Flt4, Flvcr1, Fmn1, Fn1, Folr2, Fos, Fosl1,
Foxa2, Foxa3, Foxc1, Foxc2, Foxg1, Foxi3, Foxl2, Foxn1, Foxo1, Foxo4, Foxp3, Frat1, Frat2, Frem1, Frzb, Fstl1, Fstl4, Ftmt, Fuca2, Fundc1, Furin, Fus, Fxyd2, Fzd1, Fzd10,
Fzd3, Fzd4, Fzd6, Fzd8, G6pc1, Gabarap, Gabra1, Gabra4, Gabra6, Gabrb3, Gabrg2, Gabrp, Gad1, Gad2, Gak, Galnt1, Galnt10, Galnt13, Galnt4, Galr1, Gars1, Gata1, Gata2, Gata3, Gata6,
Gba1, Gbx1, Gbx2, Gcgr, Gclc, Gcm1, Gcm2, Gcnt3, Gdf10, Gfap, GGTA1P, Ghrl, Git2, Gja1, Gja5, Gjb2, Gjc2, Gje1, Gli1, Gli2, Glis1, Glod5, Gls, Gmnn, Gna12,
Gna15, Gnai2, Gnas, Gnrhr, Gp5, Gpc2, Gphn, Gpr151, Gpr22, Gpr37, Gpr37l1, Gpr55, Gpr6, Gpr82, Gpr83, Gprc5a, Gpx4, Grb2, Grhl3, Gria1, Grik1, Grik4, Grin1, Grin2c, Grin3a,
Grina, Grk2, Grk4, Grk5, Grm3, Grpr, Gsc2, Gsdmd, Gsk3a, Gsk3b, Gstt2, Gsx2, Gtf2i, Gtpbp1, Gucy1b1, Gsr, H19, H1f0, H1f1, H1f3, H1f4, H1f6, H1f8, H2-T3, H3f3a,
H3f3b, Halr1, Hand1, Hand2, Has1, Has2, Hat1, Hba, Hbb, Hbegf, Hc, Hccs, Hcn1, Hcn4, Hdac6, Hdx, Helz, Hes1, Hes3, Hey1, Heyl, Hic1, Hif1a, Hint1, Hip1,
Hip1r, Hk2, HLA-DQB1, Hmbs, Hmgb3, Hmgcr, Hmgn5, Hmx3, Hnf4a, Hoxa1, Hoxa2, Hoxa5, Hoxa7, Hoxb1, Hoxb2, Hoxb4, Hprt1, Hras, Hs3st2, Hs6st2, Hsd17b4, Hsf2, Hspa5, Hspb1, Htr1d,
Htr2b, Htr5a, Htr5b, Htt, Hunk, Huwe1, Ica1, Icmt, Id2, Ifnb1, Ifng, Igfbp2, Igh-J, Ighm, Igsf1, Igsf5, Igsf9, Ikbkb, Ikbke, Ikbkg, Il10, Il17rc, Il17rd, Il1r1, Il1rl1,
Il23a, Il2rg, Il4, Il6ra, Il6st, Il7r, Il9, Ilk, Impa2, Ina, Inhba, Inhbc, Inhbe, Ino80, Inpp5j, INS, Insl5, Rif1, Insrr, Intu, Irak1, Ireb2, Irf1, Irf2, Irf5,
Irf8, IRS3P, Irx2, Isl1, Isl2, Isx, Itga2, Itga9, Itgax, Itgb1, Itgb1bp1, Itgb2, Itgb3, Itgb5, Itih4, Itln1, Itm2a, Itpkc, Itpr2, Itpr3, Ivl, Izumo1r, Jade3, Jag1, Jak1,
Jak2, Jam2, Jdp2, Jun, Jup, Kat2a, Kat2b, Kat6b, Kcna3, Kcnab2, Kcnc3, Kcnk3, Kcnk7, Kcnk9, Kcnmb4, Kcnn2, Kcnq1, Kcnq1ot1, Kcns2, Kcnt1, Kcnv2, Kdm4b, Kdm5a, Kdm5c, Kdm6a,
Kdm8, KIAA1217, Kif1c, Kif3c, KIF4A, Kif5a, Kif5c, Kirrel2, Kiss1r, Kiz, Klf11, Klf2, Klf3, Klf4, Klf5, Mafa, Kmt2a, Kmt2b, Kmt5a, Kmt5c, Kndc1, Kpna3, Kpnb1, Kras, Kremen1,
Kremen2, Krt12, Krt19, Ktn1, L1td1, Lalba, Lama1, Lamc1, Lamp1, Large2, Lats1, Lats2, Lbh, Lbx1, Ldb1, Ldb2, Ldha, Ldlr, Lepr, Lgr6, Lhcgr, Lhx1, Lhx6, Lilrb4a, Lims2,
Lin28a, Lin28b, Lin7a, LINC00461, LINC01157, LINC01158, Tbx1, Lix1, Lmbr1, Lmbr1l, Lmna, Lmo1, Lmo3, Lmx1b, Lpar2, Lrch2, Lrig1, Lrp1, Lrp1b, Lrp5, Lrp6, Lrp8, Lrrc10, Lrrk2, Lrrtm1,
Lrsam1, Ltbr, Luc7l, Luzp2, Ly6a, Lypd8, Macroh2a1, Macroh2a2, Mafb, Maff, Magi2, Magoh, Malat1, Maml3, Mannr, Map2k2, Map2k4, Map2k5, Map2k7, Map3k10, Map4, Map7d2, Mapk11, Mapk12, Mapk13,
Mapk14, Mapk4, Mapk7, Mapk8ip3, Mapkapk2, Mapkapk5, Mapt, Matk, Matn2, Mcc, Mcl1, Mcm2, Mcm4, Mcrs1, Mdm2, Mecom, Mecp2, Med14, Med23, Mef2a, Mef2c, Mefv, Mesp2, Met, Mfng,
Mgat3, Mgat4b, Mib2, Mid1, Mif, MINOS1-NBL1, Minpp1, Mir10a, Mir128-1, Mir133a-1, Mir133a-2, Mir133b, Mir155, Mir18, Mir182, Mir203, Mir208b, Mir34a, Mir499, Mir92-1, Mitf, Mki67, Mknk1, Mknk2, Mkrn1,
Mllt1, Mllt6, Atr, Mmp10, Mmp14, Mmp15, Mmp16, Mmp17, Mmp2, Mnat1, Mnx1, Morf4l2, Mpzl1, Mras, Mrc2, Mrfap1, Mrgprd, Msc, Msi1, Msln, Msn, Msx2, Psap, Mtdh, Mtmr1,
Mtmr2, Mtnr1b, Mtor, Muc1, Mvp, Mxra8, Myb, Mybl1, Mybl2, Mycl, Mycn, Myf5, Myf6, Myh10, Myh14, Myh9, Myl1, Mylk, Myo5a, Myoc, Myocd, Myod1, Myog, Myot, Nab1,
Nab2, Naca, Nagk, Naip1, Nanos1, Nat1, Ncam2, Nck1, Nck2, Ncoa1, Ncoa3, Ncstn, Ndn, Ndnf, Ndst3, Ndufs4, Nefl, Neil3, Nek6, Neu3, Neurog3, Nf1, Nfatc3, Nfe2l3, Nfix,
Nfkb1, Nfkbia, Nfkbib, Ngf, Ngfr, Niban1, Ninj1, Nit1, Nkrf, Nkx2-1, Nkx2-2, Nkx2-5, Nkx2-6, Nkx3-2, Nkx6-2, Nlgn1, Nlgn3, Nlk, Nlrp3, Nmnat2, Nmur1, Nnat, Nodal, Myc, Nono,
Nos1, Nos3, Notch1, Notch2, Notch3, Notch4, Noxa1, Npdc1, Nphs1, Npy, Npy1r, Nr0b2, Nr1d2, Nr1h2, Nr1h3, Nr2c1, Nr2f1, Nr3c1, Nr4a1, Nr5a1, Nras, Nrg4, Nrn1l, Nrxn1, Nrxn2,
Nrxn3, Ntf3, Ntrk1, Ntrk2, Ntrk3, Ntsr1, Numb, Numbl, Nxph3, Obox6, Oc90, Oca2, Ocrl, Odc1, Ogt, Olfml3, Olr1, Omg, Omp, Opn4, Oprl1, Oprm1, Id3, Or2b4, Or8a1,
Osr1, Osr2, Otx2, Oxtr, P2ry12, Pabir2, Padi4, Pafah1b3, Pak6, Pals1, Pappa, Parp4, Parvb, Parvg, Pawr, Pax1, Pax3, Pax4, Pax5, Pax6, Pax7, Pax9, Paxip1, Pbx2, Pcdh12,
Pcdh15, Pcdh8, PCDHA, Pcdha1, Pcdhac2, PCDHG, Pcdhga1, Pck1, Pclo, Pcolce2, Pcp2, Pctp, Pcyox1, Pdcd2, Pde3a, Pde6d, Pdgfc, Pdgfra, Pdgfrb, Pdlim3, Pdpk1, Pds5b, Pdx1, Pdzd4, Peg12,
Pelo, Penk, Per2, Pex5l, Pgm2, Pgr, Phf10, Phox2b, Pi4k2a, Pi4ka, Pias4, Pidd1, Pif1, Pik3c3, Pik3r4, Pikfyve, Pim1, Pim3, Pip4k2a, Pip5k1a, Pitpnm2, Pitx2, Pja1, Pkdcc, Pkhd1,
Pkia, Pkib, Pklr, Pkm, Pak1, Pkn3, Pkp3, Pkp4, Pla2g15, Plbd1, Plch2, Pld1, Pld2, Plec, Plekha1, Plekha2, Plekhb1, Plpp2, Plpp3, Plxnb1, Plxnc1, Plxnd1, Pml, Pmm1, Pmm2,
Pnmt, Pnpt1, Pof1b, Pola1, Polg2, Polr2a, Rbp4, Pop4, Porcn, Pot1b, Pou3f1, Pou4f1, Pou4f2, Pou4f3, Pou5f1, Pou6f2, Pparg, Ppef1, Ppl, Ppp1r13b, Ppp1r15a, Ppp1r16b, Ppp2ca, Ppp2cb, Ppp2r1a,
Ppp2r5c, Prdm1, Prdm16, Prdm4, Prdx6, Primpol, Prkar1a, Prkar2a, Prkcg, Pkd1, Pkd2, Prkg1, Rax, Prnp, Procr, Prokr1, Prom1, Pros1, Prox1, Prox2, Proz, Prpf19, Prrx2, Prss27, Prss8,
Psca, Psen1, Psen2, Psip1, Psmd4, Psmg1, Ptch1, Ptch2, Tep1, Ptger4, Ptgs2, Ptgs2os2, Ptk2, Ptpn11, Ptpn3, Ptpn7, Ptprc, Ptprcap, Ptprj, Ptpro, PTPRVP, Ptprz1, Ptrh2, Pvalb, Pyy,
Pzp2, Rab27b, Rab3a, Rab3b, Rab3d, Rab3ip, Rab7, Rabgap1l, Rad23a, Raf1, Rag2, Ralb, Raly, Rara, Rarb, Rarg, Rasgrf1, Rasgrf2, Rasgrp3, Rassf1, Rb1, Rb1cc1, Rbl1, Rbl2, Rbm10,
Rbm41, Rbm47, Rbpj, Rbpjl, Dsc1, Rcor1, Rdh10, Reep5, Rel, Rela, REN, Ren2, Ret, Rffl, Rflna, Rflnb, Rfng, Rfx3, Rgs12, Rgs2, Rgs4, Rgs5, Rgs7bp, Rhbg, Rheb,
Rhebl1, Rhoa, Rhox5, Rhox9, Rhpn2, Rims2, Ripk3, Rlim, Rmdn3, Rmrp, Rnf213, Rnf7, Robo2, Rorb, Rph3a, Rps18, Rps28, Rps6kb2, Rspo3, Rtel1, Rtn4, Rtn4rl2, Runx1, Runx1t1, Rxrg,
Ryr2, S100a1, S100a4, S100b, S100g, S1pr1, S1pr3, Sall1, Sall2, Samhd1, Sapcd2, Sat1, Sbds, Scamp1, Scarf1, Scel, Scg3, Scgb1a1, Scn1a, Scn1b, Scn3a, Scn5a, Scn9a, Scnn1a, Scnn1b,
Scnn1g, Scpep1, Scube3, Scx, Sdhd, Sec24d, Sele, Sema3b, Sema3g, Sema4g, Sema5a, Septin3, Septin6, Septin9, SERPINA1, Serpinb5, Serpinb6a, Spic, Setdb1, Sez6, Sez6l2, Sfrp2, Sfrp5, Sp5, Sgpl1,
Sh2d4a, Sh3gl1, Sh3gl2, Sh3gl3, Shc1, Shcbp1, Shh, Shisa3, Shisa4, Shisa5, Shoc2, Sidt2, Sim1, Sin3a, Sin3b, Sirt1, Sirt2, Sirt3, Sirt4, Sirt5, Siva1, Six2, Six4, Slc12a6, Slc12a8,
Slc17a6, Slc17a7, Slc17a9, Slc20a1, Slc22a2, Slc22a21, Slc25a4, Slc25a40, Slc27a2, Slc32a1, Slc35f1, Slc39a1, Slc44a2, Slc4a2, Slc6a1, Slc6a3, Slc6a4, Slc6a9, Slco1c1, Slf1, Smad1, Smad2, Smad4, Smad5, Smad7,
Smad9, Smarca4, Smarcad1, Smarcc2, Smn1, Smox, Smpd2, Smpx, Smtn, Smurf1, Smurf2, Smyd3, Snai3, Snap25, Snca, Sncb, Snord116, Snrpn, Sntb2, Snx1, Snx12, Snx2, Socs1, Sod3, Sorbs2,
Sord, Sos2, Sost, Sox10, Sox11, Sox12, Sox15, Sox17, Sox18, Sox2, Sox4, Sox5, Sox9, Sp6, Sp7, Spag5, Spast, Sphk1, Sphk2, Spi1, Spock1, Spock3, Spry1, Sptan1, Srf,
Srms, Srsf3, Ssbp3, Ssh3, Sst, St3gal1, St3gal2, St6gal1, St8sia1, Stab1, Stab2, Stam2, Stat1, Stat3, Stat5a, Stat5b, Stc1, Stk11, Stk3, Stk4, Stmn1, Stx16, Stx1a, Suds3, Sufu,
Sulf1, Sumo1, Sumo2, Sumo3, Sun2, Supv3l1, Sv2b, Svop, Syp, Syt1, Syt11, Syt2, Syt7, Syvn1, Tab3, Tac2, Tacc2, Tacc3, Tada3, Taf9b, Tagln, Tbc1d1, Tbx10, Tbx2, Tbx20,
Tbx22, Tbx3, Tbx4, Tbx5, Tcf21, Tcf3, Tcf7l1, Tcirg1, Tcrb, Tdp2, Tead1, Tead2, Tead4, Tek, Terf1, Tert, Tes, Tfap2a, Tfap2c, Tfcp2, Tfe3, Tfeb, Tfec, Tfrc, Tgfb3,
Tgfbr1, Tgfbr2, Tgif1, Tgif2, Th, Thbd, THUMPD3-AS1, Thy1, Tie1, Timm23, Timp2, Tinf2, Tjp1, Tjp3, Tk1, Tln2, Tlr2, Tlr4, Tmem100, Tmprss11a, Tmprss13, Tmprss2, Tmprss4, Tmsb4x, Tnc,
Tnfrsf17, Tnfsf13, Tnnt2, Tnp2, Tomm34, Top2b, Topbp1, Tor1a, TP63, Tpcn1, Tpcn2, Tph2, Tpi1, Tpm1, Tpt1, Tra2b, Trdc, Trdmt1, Trgj2, Trib2, Trim28, Trim3, Trim33, Trip12, Trnau1ap,
Tro, Trp53, Trpa1, Trpc4, Trpm2, Trpm5, Tsc2, Tsg101, Tspo, Tspoap1, Ttll3, Ttn, Tubg2, Tug1, Twf2, Twist2, Txlng, Txndc12, Txnip, Txnrd1, Tyr, Uba6, Uba7, Ubash3a, Ubash3b,
Ube2n, Ubl4a, Ubtf, Ufd1, Ugcg, Ugdh, Ulk2, Ung, Upk1b, Urod, Use1, Usf1, Usp9x, Uty, Vamp2, Vamp3, Vangl1, Vav1, Vav3, Vbp1, Vcan, Vegfa, Vegfd, Veph1, Vezt,
Vhl, Vil1, Vip, Vps35, Blm, Vps52, Vrk1, Vtcn1, Vti1a, Vtn, Wap, Wasl, Wdfy3, Wdr44, Wdr77, Wnt2b, Wnt4, Wnt5a, Wnt7a, Wnt8a, Wt1, Xcr1, Xiap, Xirp2, Xist,
Xrcc1, Yes1, Ywhag, Yy1, Zap70, Zbtb32, Zbtb33, Zbtb46, Zbtb7b, Zdhhc24, Zfhx3, Zfp148, Zfp385a, Zfp423, Zfp704, Zfp830, Zfpm1, Zfpm2, Zic3, ZNF274, Sp2, Zrsr2-ps1, Zscan21, Zyx

Gene list: MP:0002169 no abnormal phenotype detected
